# neurodevelopmental disorder with structural brain anomalies and dysmorphic facies

Organism: Homo sapiens
Source: GenCC gene-disease validity submissions

Genes (1):
- RAC3 (Rac family small GTPase 3): limited (autosomal dominant, Ambry Genetics); strong (autosomal dominant, Labcorp Genetics (formerly Invitae)) PMID:29276006 PMID:30293988; strong (autosomal dominant, G2P) PMID:30293988; strong (autosomal dominant, PanelApp Australia) PMID:29276006 PMID:30293988; 1 more

Identifier: MONDO:0032820
